H4C6 (Homo sapiens): relations recorded in curated interaction databases (part 3 of 3)

H4C6 interacts with RIN3 (IntAct/BioGRID) [PMID 32552912]; RING1 (BioGRID) [PMID 30804502]; RIOK1 (BIND/BioGRID) [PMID 15688035, 21081503]; RMI1 (BioGRID) [PMID 30804502]; RMI2 (BioGRID) [PMID 30804502]; RNF113A (BioGRID) [PMID 35819319]; RNF123 (BioGRID) [PMID 29676528]; RNF168 (BioGRID) [PMID 30804502]; RNF169 (BioGRID) [PMID 30804502]; RNF2 (BioGRID) [PMID 21596310, 24457600, 30804502]; RNF20 (BioGRID) [PMID 21443952, 30804502]; RNF208 (BioGRID) [PMID 31862882]; RNF4 (BioGRID) [PMID 29180619, 32521226]; RNF40 (BioGRID) [PMID 30804502]; RNF8 (BioGRID) [PMID 35831895]; RNGTT (BIND) [PMID 15688035]; RNLS (IntAct) [PMID 30456273]; RNPS1 (BioGRID) [PMID 30804502]; RO60 (BioGRID) [PMID 22863883]; RPA1 (BioGRID) [PMID 27248496, 30804502]; RPA2 (BioGRID) [PMID 27248496, 30804502]; RPA3 (BioGRID) [PMID 27248496, 30804502]; RPL10 (BioGRID) [PMID 30804502]; RPL10A (BioGRID) [PMID 30804502]; RPL11 (BioGRID) [PMID 30804502].
H4C6 interacts with RPL12 (BioGRID) [PMID 30804502]; RPL13 (BioGRID) [PMID 30804502]; RPL13A (BioGRID) [PMID 30804502]; RPL14 (BioGRID) [PMID 30804502]; RPL15 (BioGRID) [PMID 30804502]; RPL17 (BioGRID) [PMID 30804502]; RPL18 (BioGRID) [PMID 30804502]; RPL18A (BioGRID) [PMID 30804502]; RPL19 (BioGRID) [PMID 30804502]; RPL21 (BioGRID) [PMID 30804502]; RPL22 (BioGRID) [PMID 30804502]; RPL23 (BioGRID) [PMID 30804502]; RPL23A (BIND/BioGRID) [PMID 15688037, 30804502]; RPL24 (BioGRID) [PMID 22863883, 30804502]; RPL26 (BioGRID) [PMID 30804502]; RPL27 (BioGRID) [PMID 30804502]; RPL27A (BioGRID) [PMID 30804502]; RPL28 (BioGRID) [PMID 30804502]; RPL29 (BioGRID) [PMID 30804502]; RPL3 (BioGRID) [PMID 30804502]; RPL31 (BioGRID) [PMID 30804502]; RPL32 (BioGRID) [PMID 30804502]; RPL34 (BioGRID) [PMID 30804502]; RPL35 (BioGRID) [PMID 30804502]; RPL35A (BioGRID) [PMID 30804502].
H4C6 interacts with RPL36 (BioGRID) [PMID 30804502]; RPL36A (BioGRID) [PMID 30804502]; RPL38 (BioGRID) [PMID 30804502]; RPL39 (BIND) [PMID 15688035]; RPL4 (BioGRID) [PMID 30804502]; RPL5 (BioGRID) [PMID 30804502]; RPL6 (BioGRID) [PMID 30598506, 30804502]; RPL7 (BioGRID) [PMID 30804502]; RPL7A (BioGRID) [PMID 30804502]; RPL7L1 (BioGRID) [PMID 30804502]; RPL8 (BioGRID) [PMID 30804502]; RPLP1 (BioGRID) [PMID 30804502]; RPLP2 (BioGRID) [PMID 30804502]; RPN1 (BioGRID) [PMID 30804502]; RPN2 (BioGRID) [PMID 30804502, 34079125]; RPP38 (BioGRID) [PMID 30804502]; RPRD1B (BioGRID) [PMID 27248496, 30804502]; RPRD2 (BioGRID) [PMID 30804502]; RPS10 (BioGRID) [PMID 30804502]; RPS11 (BioGRID) [PMID 30804502]; RPS12 (BioGRID) [PMID 30804502]; RPS13 (BioGRID) [PMID 30804502]; RPS14 (BioGRID) [PMID 30804502]; RPS15 (BioGRID) [PMID 33961781]; RPS16 (DIP) [PMID 26751069].
H4C6 interacts with RPS17 (BioGRID) [PMID 30804502]; RPS18 (BioGRID) [PMID 30804502]; RPS19 (BioGRID) [PMID 30804502]; RPS2 (BioGRID) [PMID 30804502]; RPS20 (BioGRID) [PMID 30804502]; RPS23 (BioGRID) [PMID 30804502]; RPS25 (BioGRID) [PMID 30804502]; RPS27A (IntAct/BioGRID) [PMID 24502978, 30021884, 30804502]; RPS28 (BioGRID) [PMID 30804502]; RPS3A (IntAct/BioGRID) [PMID 30021884, 30804502]; RPS4X (BioGRID) [PMID 30804502]; RPS5 (BioGRID) [PMID 30804502]; RPS6 (BioGRID) [PMID 30804502]; RPS6KA3 (IntAct/BioGRID) [PMID 31980649]; RPS6KA5 (BioGRID) [PMID 15010469]; RPS7 (BioGRID) [PMID 30804502]; RPS8 (BioGRID) [PMID 30804502]; RRBP1 (BioGRID) [PMID 27248496, 30804502]; RREB1 (BioGRID) [PMID 30804502]; RRM2B (BIND) [PMID 15765097]; RRP1 (BioGRID) [PMID 27248496, 30804502]; RRP12 (BioGRID) [PMID 27248496, 30804502]; RRP15 (BioGRID) [PMID 30804502]; RRP1B (IntAct/BioGRID) [PMID 19710015, 30804502]; RRP7A (BioGRID) [PMID 30804502].
H4C6 interacts with RRP8 (BioGRID) [PMID 30804502]; RRP9 (BioGRID) [PMID 30804502]; RSF1 (BioGRID) [PMID 28855339, 35831314]; RSL1D1 (BioGRID) [PMID 30804502]; RSL24D1 (BioGRID) [PMID 30804502]; RSRC1 (BioGRID) [PMID 30804502]; RTCB (BioGRID) [PMID 27248496, 30804502]; RTN1 (BioGRID) [PMID 33961781]; RTRAF (BioGRID) [PMID 27248496]; RUFY1 (BioGRID) [PMID 36282215]; RUNX1 (BioGRID) [PMID 30804502]; RUVBL1 (IntAct/BioGRID) [PMID 24463511, 29643506, 30804502]; RUVBL2 (IntAct/BioGRID) [PMID 24463511, 29643506, 30804502, 35271311]; RYBP (BioGRID) [PMID 30804502]; SAFB (BioGRID) [PMID 30804502]; SAFB2 (BioGRID) [PMID 30804502]; SAMD1 (BioGRID) [PMID 30804502]; SAMD4A (BioGRID) [PMID 30804502]; SAP130 (BioGRID) [PMID 30804502]; SAP18 (BioGRID) [PMID 30804502]; SAP30 (BioGRID) [PMID 30804502]; SAP30BP (BioGRID) [PMID 30804502]; SAP30L (BioGRID) [PMID 30804502]; SAR1A (BioGRID) [PMID 35844135]; SART1 (BioGRID) [PMID 30804502].
H4C6 interacts with SCAF1 (BioGRID) [PMID 30804502]; SCAF11 (BioGRID) [PMID 30804502]; SCAF4 (BioGRID) [PMID 30804502]; SCARA5 (BIND) [PMID 15765097]; SCD (BioGRID) [PMID 30804502]; SCHIP1 (BIND) [PMID 15688037]; SCML2 (BioGRID) [PMID 27248496, 30804502]; SDCBP (BioGRID) [PMID 30804502]; SEC22B (BioGRID) [PMID 30804502]; SEC23A (BioGRID) [PMID 22863883]; SEC24C (BioGRID) [PMID 27248496]; SEC61B (BioGRID) [PMID 30804502]; SEC63 (BIND) [PMID 15688035]; SEH1L (BioGRID) [PMID 30804502]; SENP2 (BioGRID) [PMID 29969578]; SENP3 (BioGRID) [PMID 30804502]; SEPTIN7 (BioGRID) [PMID 27248496]; SET (BioGRID) [PMID 11163245]; SETD1A (BioGRID) [PMID 27248496]; SETD2 (BioGRID) [PMID 30804502]; SETD7 (BioGRID) [PMID 11779497, 15525938]; SETDB1 (IntAct/BioGRID) [PMID 11959841, 32814053]; SETX (BioGRID) [PMID 30804502]; SF1 (BioGRID) [PMID 22863883, 30804502]; SF3A1 (BioGRID) [PMID 30804502].
H4C6 interacts with SF3A2 (BioGRID) [PMID 30804502]; SF3A3 (BioGRID) [PMID 30804502]; SF3B1 (BioGRID) [PMID 30804502]; SF3B2 (BioGRID) [PMID 30804502]; SF3B3 (IntAct/BioGRID) [PMID 24502978, 30804502]; SF3B4 (BioGRID) [PMID 30804502]; SF3B5 (BioGRID) [PMID 30804502]; SFMBT1 (IntAct/BioGRID) [PMID 17599839, 30804502]; SFPQ (BioGRID) [PMID 30804502]; SFSWAP (BioGRID) [PMID 30804502]; SGF29 (BioGRID) [PMID 30804502]; SGK1 (BIND) [PMID 15688035]; SHANK1 (IntAct/BioGRID) [PMID 30021884]; SHMT1 (BioGRID) [PMID 22863883]; SHPRH (IntAct/BioGRID) [PMID 28514442, 31434570, 33961781]; SHQ1 (BIND) [PMID 15688037]; SIAH1 (IntAct/BioGRID) [PMID 25416956]; SIN3A (BioGRID) [PMID 27248496, 30804502]; SIN3B (BioGRID) [PMID 30804502]; SINHCAF (BioGRID) [PMID 22865885, 30804502]; SIRT1 (BIND) [PMID 15469825]; SIRT2 (IntAct) [PMID 21081649]; SIRT3 (BioGRID) [PMID 31108370]; SIRT6 (BioGRID) [PMID 33961781, 34244565]; SIRT7 (BioGRID) [PMID 16618798, 30804502].
H4C6 interacts with SIX2 (BioGRID) [PMID 30804502]; SIX4 (BioGRID) [PMID 30804502]; SKI (BioGRID) [PMID 30804502]; SKIL (BioGRID) [PMID 30804502]; SKOR1 (IntAct) [PMID 24502978]; SKP1 (BioGRID) [PMID 27248496, 30804502]; SLC16A11 (IntAct) [PMID 28666119]; SLC25A3 (BioGRID) [PMID 30804502]; SLC25A4 (BioGRID) [PMID 30804502]; SLC25A5 (IntAct/BioGRID) [PMID 24502978, 30804502]; SLC25A6 (BioGRID) [PMID 30804502]; SLC27A2 (BioGRID) [PMID 30804502]; SLC27A4 (BioGRID) [PMID 30804502]; SLC37A1 (BIND) [PMID 15345777]; SLC7A5 (BioGRID) [PMID 30804502]; SLF1 (BioGRID) [PMID 30804502]; SLF2 (BioGRID) [PMID 30804502]; SLFN11 (BioGRID) [PMID 33536335]; SLFN5 (BioGRID) [PMID 30804502]; SLTM (BioGRID) [PMID 30804502]; SLX9 (BioGRID) [PMID 30804502]; SMAD4 (BioGRID) [PMID 30804502]; SMARCA4 (BioGRID) [PMID 17274598, 30804502]; SMARCA5 (IntAct/BioGRID) [PMID 11691835, 16917504, 27248496, 30804502]; SMARCB1 (IntAct/BioGRID) [PMID 27248496, 30804502, 31759698].
H4C6 interacts with SMARCC1 (BioGRID) [PMID 30804502]; SMARCD1 (BioGRID) [PMID 27248496]; SMARCE1 (BioGRID) [PMID 30804502]; SMC1A (BioGRID) [PMID 30804502]; SMC2 (BioGRID) [PMID 30804502]; SMC4 (BioGRID) [PMID 27248496]; SMCHD1 (BioGRID) [PMID 27248496, 30804502]; SMN1 (BioGRID) [PMID 19928837, 30804502]; SMN2 (BioGRID) [PMID 19928837, 30804502]; SMNDC1 (BioGRID) [PMID 30804502]; SMU1 (BioGRID) [PMID 30804502]; SMYD3 (IntAct/BioGRID) [PMID 24981860]; SNIP1 (BioGRID) [PMID 30804502]; SNRNP200 (BioGRID) [PMID 30804502]; SNRNP27 (BioGRID) [PMID 30804502]; SNRNP40 (BioGRID) [PMID 30804502, 37689310]; SNRNP70 (BioGRID) [PMID 30804502]; SNRPA (BioGRID) [PMID 30804502]; SNRPA1 (BioGRID) [PMID 30804502]; SNRPB2 (BioGRID) [PMID 30804502]; SNRPC (BioGRID) [PMID 30804502]; SNRPD1 (BioGRID) [PMID 30804502]; SNRPD2 (BioGRID) [PMID 30804502]; SNRPD3 (BioGRID) [PMID 27248496, 30804502]; SNRPE (BioGRID) [PMID 30804502].
H4C6 interacts with SNRPF (BIND/BioGRID) [PMID 15616580, 30804502]; SNRPG (BioGRID) [PMID 30804502]; SNRPN (BioGRID) [PMID 27248496, 30804502]; SNU13 (BioGRID) [PMID 30804502]; SNW1 (BioGRID) [PMID 30804502]; SNX3 (BIND) [PMID 15688035]; SOAT1 (BioGRID) [PMID 30804502]; SOAT2 (BIND) [PMID 15616580]; SOD1 (BIND) [PMID 15345777]; SON (BioGRID) [PMID 30804502]; SP1 (BIND/BioGRID) [PMID 15616580, 30804502]; SP110 (BioGRID) [PMID 30804502]; SP2 (BioGRID) [PMID 30804502]; SPCS2 (BioGRID) [PMID 30804502]; SPDL1 (BioGRID) [PMID 30258100]; SPEN (BioGRID) [PMID 30804502]; SPHK1 (IntAct) [PMID 24759103]; SPOP (BioGRID) [PMID 32905556]; SPRTN (BioGRID) [PMID 33567341]; SPTA1 (BioGRID) [PMID 30804502]; SPTAN1 (BioGRID) [PMID 27248496]; SPTBN1 (BioGRID) [PMID 27248496]; SPTY2D1 (BioGRID) [PMID 30804502, 33961781]; SQOR (BioGRID) [PMID 30804502]; SRBD1 (BioGRID) [PMID 30804502].
H4C6 interacts with SRC (BioGRID) [PMID 33961781]; SRCAP (IntAct/BioGRID) [PMID 24463511, 27248496, 30804502]; SREBF1 (BioGRID) [PMID 30804502]; SRFBP1 (BioGRID) [PMID 30804502]; SRP14 (BioGRID) [PMID 30804502]; SRP72 (BioGRID) [PMID 27248496]; SRP9 (BioGRID) [PMID 30804502]; SRPRA (BioGRID) [PMID 30804502]; SRPRB (BioGRID) [PMID 30804502]; SRRM1 (BioGRID) [PMID 30804502]; SRRM2 (BioGRID) [PMID 30804502]; SRRT (BioGRID) [PMID 30804502]; SRSF1 (BioGRID) [PMID 30804502]; SRSF10 (BioGRID) [PMID 30804502]; SRSF11 (BioGRID) [PMID 30804502]; SRSF2 (BioGRID) [PMID 30804502]; SRSF3 (BioGRID) [PMID 30804502]; SRSF4 (BioGRID) [PMID 30804502]; SRSF5 (BioGRID) [PMID 30804502]; SRSF6 (BioGRID) [PMID 30804502]; SRSF7 (BioGRID) [PMID 30804502]; SRSF8 (BioGRID) [PMID 30804502]; SRSF9 (BioGRID) [PMID 30804502]; SS18L2 (BioGRID) [PMID 30804502]; SSB (BioGRID) [PMID 27248496, 35831314].
H4C6 interacts with SSBP1 (IntAct/BioGRID) [PMID 22453275, 27248496]; SSR1 (BioGRID) [PMID 34079125]; SSR3 (BIND/BioGRID) [PMID 15688037, 30804502]; SSRP1 (IntAct/BioGRID) [PMID 21969370, 24463511, 28514442, 30804502, 33961781, 35271311 and 1 more]; STAG2 (BioGRID) [PMID 27248496, 30804502]; STAR (BIND) [PMID 15765097]; STAU1 (BioGRID) [PMID 30948266]; STEEP1 (BioGRID) [PMID 30804502]; STOM (BioGRID) [PMID 30804502]; STT3B (BioGRID) [PMID 30804502]; SUB1 (BioGRID) [PMID 30804502]; SUCO (IntAct/BioGRID) [PMID 30021884]; SUDS3 (BioGRID) [PMID 30804502]; SUMO1 (BioGRID) [PMID 30804502]; SUMO3 (BioGRID) [PMID 30804502]; SUN2 (BioGRID) [PMID 30804502]; SUPT16H (IntAct/BioGRID) [PMID 24463511, 27248496, 28514442, 30804502, 33961781, 35320725 and 1 more]; SUPT20H (BioGRID) [PMID 30804502]; SUPT3H (BioGRID) [PMID 30804502]; SUPT5H (BioGRID) [PMID 30804502]; SUPT6H (BioGRID) [PMID 30804502]; SUPT7L (BioGRID) [PMID 30804502]; SURF6 (BioGRID) [PMID 30804502]; SUZ12 (BioGRID) [PMID 24457600, 27248496, 30804502]; SVIL (IntAct/BioGRID) [PMID 30021884].
H4C6 interacts with SYDE2 (IntAct/BioGRID) [PMID 30021884]; SYF2 (BioGRID) [PMID 30804502]; SYMPK (BioGRID) [PMID 30804502]; SYNCRIP (BioGRID) [PMID 27248496, 30804502]; SYNE3 (BioGRID) [PMID 34079125]; SYNJ1 (BIND) [PMID 15345777]; TADA2A (BioGRID) [PMID 30804502]; TADA2B (BioGRID) [PMID 30804502]; TADA3 (BIND/BioGRID) [PMID 15688037, 30804502]; TAF1 (BioGRID) [PMID 14731392, 20393127, 27248496, 34056863]; TAF10 (BioGRID) [PMID 30804502]; TAF12 (DIP/BioGRID) [PMID 8598932, 30804502]; TAF15 (BioGRID) [PMID 8598932, 30804502]; TAF1A (BioGRID) [PMID 11163245, 15136563]; TAF1B (BioGRID) [PMID 15136563, 17179179]; TAF1C (BioGRID) [PMID 30804502]; TAF1L (BioGRID) [PMID 30804502]; TAF3 (BioGRID) [PMID 17884155]; TAF4 (BioGRID) [PMID 30804502]; TAF5 (BioGRID) [PMID 27248496, 30804502]; TAF5L (BioGRID) [PMID 30804502]; TAF6 (BioGRID) [PMID 27248496, 30804502]; TAF6L (BioGRID) [PMID 30804502]; TAF7 (BioGRID) [PMID 30804502]; TAF9 (DIP/BioGRID) [PMID 8598932, 30804502].
H4C6 interacts with TAF9B (BioGRID) [PMID 30804502]; TAPBP (BioGRID) [PMID 30804502]; TARDBP (BioGRID) [PMID 30804502]; TASOR (BioGRID) [PMID 30804502]; TBC1D1 (BIND) [PMID 15616580]; TBC1D10B (BioGRID) [PMID 27248496]; TBCD (IntAct/BioGRID) [PMID 30021884]; TBK1 (BioGRID) [PMID 37506885]; TBL1X (BIND/BioGRID) [PMID 12628926, 15601853, 30804502]; TBL1XR1 (BIND/BioGRID) [PMID 12628926, 30804502]; TBL2 (BioGRID) [PMID 30804502]; TBL3 (BioGRID) [PMID 30804502]; TBRG1 (BioGRID) [PMID 30804502]; TBX3 (BIND/BioGRID) [PMID 15616580, 30804502]; TBX5 (BioGRID) [PMID 35182466]; TCERG1 (BioGRID) [PMID 30804502]; TCF19 (BioGRID) [PMID 29042441]; TCF20 (BioGRID) [PMID 27248496, 30804502]; TCF3 (BioGRID) [PMID 30804502]; TCF7L2 (BioGRID) [PMID 30804502]; TCOF1 (BioGRID) [PMID 30804502]; TEAD1 (BioGRID) [PMID 30804502]; TEAD3 (BioGRID) [PMID 30804502]; TECR (BioGRID) [PMID 30804502]; TERF1 (BioGRID) [PMID 30804502].
H4C6 interacts with TERF2 (BioGRID) [PMID 30804502]; TERF2IP (IntAct/BioGRID) [PMID 21044950, 30804502]; TET3 (BioGRID) [PMID 30804502]; TEX101 (IntAct/BioGRID) [PMID 30097533]; TFAM (IntAct/BioGRID) [PMID 22453275, 30804502]; TFAP2A (BioGRID) [PMID 30804502]; TFAP2C (BioGRID) [PMID 30804502]; TFAP2D (BioGRID) [PMID 30804502]; TFAP4 (BioGRID) [PMID 30804502]; TFCP2 (BioGRID) [PMID 30804502, 31501420]; TFE3 (BioGRID) [PMID 30804502]; TFEB (BIND/BioGRID) [PMID 15688035, 30804502]; TFF1 (BIND) [PMID 15019994, 15345777]; TFIP11 (BioGRID) [PMID 30804502]; TFPT (BioGRID) [PMID 30804502]; TGFBR2 (BIND/IntAct) [PMID 15688037, 19088080]; TGOLN2 (BioGRID) [PMID 35696571]; THAP1 (BioGRID) [PMID 30804502]; THAP4 (BioGRID) [PMID 30804502]; THAP7 (BioGRID) [PMID 15561719]; THBS3 (BIND) [PMID 15765097]; THEM6 (BioGRID) [PMID 30804502]; THOC1 (BioGRID) [PMID 30804502]; THOC2 (BioGRID) [PMID 30804502]; THOC3 (BioGRID) [PMID 30804502].
H4C6 interacts with THOC5 (BioGRID) [PMID 30804502]; THOC6 (BioGRID) [PMID 30804502]; THOC7 (BioGRID) [PMID 30804502]; THRAP3 (BioGRID) [PMID 30804502]; TICRR (BioGRID) [PMID 30804502]; TIGD2 (BioGRID) [PMID 30804502]; TIGD5 (BioGRID) [PMID 30804502]; TIMM13 (BioGRID) [PMID 27248496, 30804502]; TIMM50 (BioGRID) [PMID 30804502]; TIMM8A (BioGRID) [PMID 30804502]; TIMM8B (BioGRID) [PMID 30804502]; TIMM9 (BioGRID) [PMID 30804502]; TINF2 (BioGRID) [PMID 30804502]; TJP1 (BioGRID) [PMID 27248496]; TKT (BioGRID) [PMID 27248496]; TLE1 (IntAct) [PMID 24596249]; TLE3 (BioGRID) [PMID 28689657]; TLX3 (BioGRID) [PMID 30804502]; TM4SF4 (BIND) [PMID 15688037]; TMA16 (BioGRID) [PMID 30804502]; TMEM109 (BioGRID) [PMID 30804502]; TMEM201 (BioGRID) [PMID 30804502]; TMEM209 (BioGRID) [PMID 30804502]; TMEM214 (BioGRID) [PMID 30804502]; TMEM237 (BioGRID) [PMID 30804502].
H4C6 interacts with TMEM33 (BioGRID) [PMID 30804502]; TMEM41B (BioGRID) [PMID 30804502]; TMEM50B (BIND) [PMID 15345777]; TMF1 (IntAct) [PMID 24502978]; TMOD1 (BioGRID) [PMID 33961781]; TMPO (BioGRID) [PMID 28902428, 30804502]; TMTC3 (BioGRID) [PMID 30804502]; TNF (BIND) [PMID 15688035]; TNFAIP3 (BIND) [PMID 15688035]; TNFRSF10B (BIND) [PMID 15765097]; TNFRSF1A (IntAct) [PMID 14743216]; TNPO2 (BioGRID) [PMID 27248496]; TOMM70 (IntAct) [PMID 36217030]; TONSL (IntAct/BioGRID) [PMID 27248496, 28514442, 30804502, 33961781]; TOP1 (BioGRID) [PMID 30804502]; TOP2A (BioGRID) [PMID 27248496, 30804502, 35271311]; TOP2B (BioGRID) [PMID 30804502]; TOP3A (BioGRID) [PMID 30804502]; TOPBP1 (BIND/BioGRID) [PMID 15688037, 24239288, 30804502]; TOR1AIP1 (BioGRID) [PMID 30804502]; TOX4 (BioGRID) [PMID 30804502]; TP53 (BioGRID) [PMID 32807901]; TP53BP1 (IntAct/DIP/BioGRID) [PMID 16415788, 17190600, 22373579, 23377543, 23760478, 25579814 and 4 more]; TP53INP1 (BIND) [PMID 15765097]; TPT1 (IntAct) [PMID 27607350].
H4C6 interacts with TPX2 (BioGRID) [PMID 30804502]; TRA2A (BioGRID) [PMID 30804502]; TRA2B (BioGRID) [PMID 30804502]; TRAM1 (BioGRID) [PMID 30804502]; TRERF1 (BIND) [PMID 15688035]; TREX1 (BIND/BioGRID) [PMID 15688037, 30804502]; TRIM23 (BioGRID) [PMID 35844135]; TRIM24 (IntAct/DIP/BioGRID) [PMID 21164480, 21531907, 31753913]; TRIM25 (IntAct) [PMID 22810585]; TRIM27 (BioGRID) [PMID 30804502]; TRIM28 (DIP/BioGRID) [PMID 21531907, 30804502, 32402252]; TRIM29 (BioGRID) [PMID 26095369, 26381412]; TRIM31 (BioGRID) [PMID 34650049]; TRIM33 (DIP) [PMID 21531907]; TRIM37 (BioGRID) [PMID 33194618]; TRIM55 (BIND) [PMID 15765097]; TRIM67 (BioGRID) [PMID 36215168]; TRIP12 (BioGRID) [PMID 27248496, 30804502]; TRIP4 (BioGRID) [PMID 27684187]; TRMT112 (BioGRID) [PMID 30804502]; TRRAP (IntAct/BioGRID) [PMID 24463511, 27248496, 30804502]; TSPYL1 (BioGRID) [PMID 27248496]; TSPYL5 (IntAct/BioGRID) [PMID 24981860, 35772497]; TTC1 (BioGRID) [PMID 22863883]; TTF1 (BioGRID) [PMID 30804502].
H4C6 interacts with TTF2 (BioGRID) [PMID 30804502]; TTN (BioGRID) [PMID 30804502]; TUBA1A (BioGRID) [PMID 30804502]; TUBA1C (BioGRID) [PMID 27248496, 35831314]; TUBA3C (IntAct/BioGRID) [PMID 28514442]; TUBA3D (IntAct) [PMID 28514442]; TUBB (BioGRID) [PMID 27248496]; TUBB2A (BioGRID) [PMID 30804502]; TUBB4B (BioGRID) [PMID 27248496, 30804502, 35831314]; TUBB8 (BioGRID) [PMID 30804502]; TUBG1 (BioGRID) [PMID 23443559, 27248496]; TWIST1 (IntAct) [PMID 21983900, 24525235]; U2AF1 (BioGRID) [PMID 27248496, 30804502]; U2AF2 (BioGRID) [PMID 27248496, 30804502]; U2SURP (BioGRID) [PMID 27248496, 30804502]; UBA1 (BioGRID) [PMID 27248496]; UBA52 (IntAct/BioGRID) [PMID 30021884]; UBB (BioGRID) [PMID 30021884]; UBC (BioGRID) [PMID 30021884]; UBE2I (BioGRID) [PMID 14578449, 30804502]; UBE2O (BioGRID) [PMID 36273042]; UBN1 (BioGRID) [PMID 30804502]; UBN2 (BioGRID) [PMID 30804502]; UBP1 (BioGRID) [PMID 30804502]; UBQLN1 (BioGRID) [PMID 27248496].
H4C6 interacts with UBQLN2 (BioGRID) [PMID 30442662]; UBQLN4 (BioGRID) [PMID 27248496, 30804502]; UBR7 (BioGRID) [PMID 30923315, 34786730]; UBTF (BioGRID) [PMID 30804502]; UCHL5 (BioGRID) [PMID 21800051, 30804502]; UFL1 (BioGRID) [PMID 32807901]; UHRF1 (BioGRID) [PMID 30804502]; UIMC1 (BioGRID) [PMID 30804502]; ULBP3 (BIND) [PMID 15688035]; UQCRH (BioGRID) [PMID 30804502]; URB1 (BIND/BioGRID) [PMID 15345777, 30804502]; URB1-AS1 (BIND) [PMID 15345777]; USF1 (BioGRID) [PMID 30804502]; USF2 (BioGRID) [PMID 30804502]; USF3 (IntAct/BioGRID) [PMID 30021884]; USP14 (BioGRID) [PMID 30425250]; USP15 (BioGRID) [PMID 31952546]; USP16 (BioGRID) [PMID 21090589]; USP18 (BioGRID) [PMID 29285303]; USP3 (BioGRID) [PMID 30804502]; USP36 (BioGRID) [PMID 30804502]; USP39 (BioGRID) [PMID 30804502]; USP42 (BioGRID) [PMID 30804502]; USP48 (BioGRID) [PMID 27248496, 33903120]; USP7 (BioGRID) [PMID 27248496, 30804502].
H4C6 interacts with UTP15 (IntAct/BioGRID) [PMID 30021884]; UTP18 (BioGRID) [PMID 30804502]; UTP20 (BioGRID) [PMID 30804502]; UTP4 (BioGRID) [PMID 30804502]; UTRN (BioGRID) [PMID 27248496]; VAMP5 (BioGRID) [PMID 30804502]; VAPA (BioGRID) [PMID 30804502, 35271311]; VAPB (BioGRID) [PMID 30804502]; VARS1 (BioGRID) [PMID 27248496]; VCAM1 (IntAct/BioGRID) [PMID 19738201, 22623428]; VCP (BioGRID) [PMID 35562734]; VCPIP1 (BioGRID) [PMID 30804502]; VEZF1 (BioGRID) [PMID 30804502]; VHL (BIND/BioGRID) [PMID 15688037, 22234250, 30804502]; VIM (BioGRID) [PMID 27248496, 30804502]; VIRMA (BioGRID) [PMID 29507755]; VKORC1 (BioGRID) [PMID 30804502]; VPS72 (IntAct/BioGRID) [PMID 24463511, 30804502]; VRK1 (BioGRID) [PMID 28927264]; VRK2 (BioGRID) [PMID 30804502]; VRK3 (BioGRID) [PMID 28927264, 30804502]; VWF (IntAct/BioGRID) [PMID 30021884]; WAC (BioGRID) [PMID 30804502]; WBP2 (BioGRID) [PMID 27578003]; WDR18 (BioGRID) [PMID 30804502].
H4C6 interacts with WDR19 (BIND) [PMID 15616580]; WDR3 (BioGRID) [PMID 30804502]; WDR33 (BioGRID) [PMID 30804502]; WDR36 (BioGRID) [PMID 30804502]; WDR4 (IntAct/DIP/BioGRID) [PMID 26751069]; WDR43 (BioGRID) [PMID 30804502]; WDR5 (BioGRID) [PMID 24360965, 30804502, 33022573]; WDR75 (BioGRID) [PMID 30804502]; WDR76 (BioGRID) [PMID 27248496, 30804502, 31353912]; WDR77 (IntAct/DIP) [PMID 20951943, 23071334, 26912361]; WDR82 (BioGRID) [PMID 27248496, 30804502]; WDR89 (BioGRID) [PMID 30804502]; WIZ (BioGRID) [PMID 27248496, 30804502, 33961781]; WNK1 (BIND) [PMID 15616580]; WRN (BioGRID) [PMID 30804502]; WRNIP1 (BIND) [PMID 15688035]; WTAP (IntAct/BioGRID) [PMID 29507755, 30804502]; WWP1 (BioGRID) [PMID 35264565]; WWP2 (BioGRID) [PMID 25071155, 31048545]; WWTR1 (BioGRID) [PMID 30804502]; XAB2 (BioGRID) [PMID 30804502]; XPC (IntAct/BioGRID) [PMID 27248496, 28514442, 30804502, 33961781]; XPO1 (BioGRID) [PMID 27248496]; XPO7 (BioGRID) [PMID 22863883]; XRCC1 (BioGRID) [PMID 30804502].
H4C6 interacts with XRCC4 (BioGRID) [PMID 35831314]; XRCC5 (IntAct/BioGRID) [PMID 24463511, 27248496, 30804502]; XRCC6 (IntAct/BioGRID) [PMID 24463511, 27248496, 30804502]; XRN2 (BioGRID) [PMID 30804502]; YAF2 (BioGRID) [PMID 30804502]; YAP1 (BioGRID) [PMID 27684187, 30804502, 31501420]; YARS1 (BioGRID) [PMID 27248496]; YBX1 (BioGRID) [PMID 27248496]; YBX3 (BioGRID) [PMID 35831314]; YEATS2 (BioGRID) [PMID 30804502]; YEATS4 (BioGRID) [PMID 30804502]; YIPF5 (BioGRID) [PMID 30804502]; YLPM1 (BioGRID) [PMID 30804502]; YTHDC1 (BioGRID) [PMID 30804502]; YWHAB (BioGRID) [PMID 27248496]; YWHAE (BioGRID) [PMID 19766566, 20462248]; YWHAG (IntAct) [PMID 32814053]; YWHAQ (BioGRID) [PMID 15161933, 20618440, 27248496]; YWHAZ (IntAct/BioGRID) [PMID 15161933, 19766566, 20618440, 27248496]; YY1 (IntAct/BioGRID) [PMID 30021884, 30804502]; ZBED4 (BioGRID) [PMID 30804502]; ZBTB14 (BioGRID) [PMID 30804502]; ZBTB17 (BioGRID) [PMID 30804502]; ZBTB20 (BioGRID) [PMID 30804502]; ZBTB39 (BioGRID) [PMID 30804502].
H4C6 interacts with ZBTB44 (BioGRID) [PMID 30804502]; ZBTB7A (BioGRID) [PMID 30804502]; ZBTB7B (BioGRID) [PMID 30804502]; ZC3H11A (BioGRID) [PMID 30804502]; ZC3H13 (BioGRID) [PMID 30804502]; ZC3H14 (BioGRID) [PMID 30804502]; ZC3H18 (IntAct/BioGRID) [PMID 29298432, 30804502]; ZC3H8 (BioGRID) [PMID 30804502]; ZC3HAV1 (BioGRID) [PMID 30804502]; ZCCHC7 (BioGRID) [PMID 30804502]; ZCCHC8 (BioGRID) [PMID 30804502]; ZFAT (BIND) [PMID 15765097]; ZFC3H1 (BioGRID) [PMID 30804502]; ZFP64 (BioGRID) [PMID 30804502]; ZFR (BioGRID) [PMID 27248496, 30804502]; ZFX (BioGRID) [PMID 30804502]; ZIC5 (BioGRID) [PMID 30804502]; ZKSCAN8 (BioGRID) [PMID 30804502]; ZMYM2 (BioGRID) [PMID 27248496, 30804502]; ZMYM3 (BioGRID) [PMID 27248496, 30804502]; ZMYM4 (BioGRID) [PMID 30804502]; ZMYND11 (BioGRID) [PMID 25593309, 35705031]; ZMYND8 (BioGRID) [PMID 25593309, 26655721, 27248496, 30804502, 31753913]; ZNF106 (BioGRID) [PMID 30804502]; ZNF146 (BioGRID) [PMID 30804502].
H4C6 interacts with ZNF148 (BioGRID) [PMID 30804502]; ZNF205 (BioGRID) [PMID 30804502]; ZNF219 (BioGRID) [PMID 30804502]; ZNF221 (BioGRID) [PMID 30804502]; ZNF276 (BioGRID) [PMID 30804502]; ZNF281 (BioGRID) [PMID 30804502]; ZNF318 (BioGRID) [PMID 30804502]; ZNF319 (BioGRID) [PMID 30804502]; ZNF326 (BioGRID) [PMID 30804502]; ZNF330 (BioGRID) [PMID 34079125]; ZNF395 (BioGRID) [PMID 30804502]; ZNF48 (BioGRID) [PMID 30804502]; ZNF512B (BioGRID) [PMID 30804502, 33961781]; ZNF598 (BioGRID) [PMID 28685749]; ZNF609 (BioGRID) [PMID 30804502]; ZNF629 (BioGRID) [PMID 30804502]; ZNF638 (BioGRID) [PMID 30804502]; ZNF644 (BioGRID) [PMID 30804502]; ZNF668 (BioGRID) [PMID 30804502]; ZNF687 (BioGRID) [PMID 30804502]; ZNF727 (BioGRID) [PMID 29104064]; ZNF740 (BioGRID) [PMID 30804502]; ZNF768 (BioGRID) [PMID 30804502]; ZNF845 (BioGRID) [PMID 30804502]; ZNHIT1 (BioGRID) [PMID 30804502].
H4C6 interacts with ZRANB1 (BioGRID) [PMID 35944360]; ZSCAN21 (BioGRID) [PMID 30804502]; ZSCAN29 (BioGRID) [PMID 30804502]; ZSCAN30 (BioGRID) [PMID 30804502]; ZSCAN5A (BioGRID) [PMID 30804502]; ZYX (BioGRID) [PMID 22863883]; ZZZ3 (BioGRID) [PMID 30804502].
H4C6 is affected by double-stranded DNA (IntAct) [PMID 14681455, 20498094, 21812398, 24311584, 26694698]; double-stranded DNA fragment (IntAct) [PMID 14681455, 18097444, 23324462].
H4C6 is in a complex with ASF1A (CORUM) [PMID 14718166, 22407294]; ASF1B (CORUM) [PMID 14718166]; CALM1 (CORUM) [PMID 16522924]; CALM2 (CORUM) [PMID 16522924]; CALM3 (CORUM) [PMID 16522924]; CALR (CORUM) [PMID 16522924]; CDAN1 (CORUM) [PMID 22407294]; CENPA (IntAct/CORUM) [PMID 14681455, 18097444, 21478274, 23324462, 27499292]; CENPB (CORUM) [PMID 27499292]; CENPC (CORUM) [PMID 27499292]; CENPH (CORUM) [PMID 27499292]; CENPI (CORUM) [PMID 27499292]; CENPL (CORUM) [PMID 27499292]; CENPN (CORUM) [PMID 27499292]; CENPT (CORUM) [PMID 27499292]; CHAF1A (CORUM) [PMID 14718166]; CHAF1B (CORUM) [PMID 14718166]; CREBBP (CORUM) [PMID 15607978]; DNTT (CORUM) [PMID 12786946]; DNTTIP2 (CORUM) [PMID 12786946]; EIF3L (CORUM) [PMID 16522924]; H2AC1 (CORUM) [PMID 27499292]; H2AC20 (CORUM) [PMID 12786946]; H2AC4 (IntAct) [PMID 14681455, 18097444, 20498094, 21812398, 23324462, 26694698]; H2AC8 (IntAct) [PMID 14681455, 18097444, 20498094, 21812398, 23324462, 26694698].
H4C6 is in a complex with H2AX (CORUM) [PMID 16522924]; H2AZ1 (IntAct) [PMID 14681455, 24311584]; H2AZ2 (IntAct) [PMID 14681455, 24311584]; H2BC11 (IntAct) [PMID 14681455, 18097444, 20498094, 21812398, 23324462, 24311584 and 1 more]; H2BC14 (CORUM) [PMID 16522924]; H2BC21 (CORUM) [PMID 12786946]; H2BC26 (CORUM) [PMID 16522924]; H2BC3 (CORUM) [PMID 16522924, 27499292]; H3-3A (CORUM) [PMID 14718166]; H3-3B (CORUM) [PMID 14718166]; H3-4 (IntAct) [PMID 14681455, 20498094]; H3C1 (IntAct/CORUM) [PMID 12786946, 14681455, 14718166, 15607978, 21812398, 22407294 and 2 more]; H3C10 (IntAct/CORUM) [PMID 12786946, 14681455, 14718166, 15607978, 21812398, 22407294 and 2 more]; H3C11 (IntAct/CORUM) [PMID 12786946, 14681455, 14718166, 15607978, 21812398, 22407294 and 2 more]; H3C12 (IntAct/CORUM) [PMID 12786946, 14681455, 14718166, 15607978, 21812398, 22407294 and 2 more]; H3C13 (IntAct) [PMID 14681455, 26694698]; H3C14 (IntAct) [PMID 14681455, 26694698]; H3C15 (IntAct) [PMID 14681455, 26694698]; H3C2 (IntAct/CORUM) [PMID 12786946, 14681455, 14718166, 15607978, 21812398, 22407294 and 2 more]; H3C3 (IntAct/CORUM) [PMID 12786946, 14681455, 14718166, 15607978, 21812398, 22407294 and 2 more]; H3C4 (IntAct/CORUM) [PMID 12786946, 14681455, 14718166, 15607978, 21812398, 22407294 and 2 more]; H3C6 (IntAct/CORUM) [PMID 12786946, 14681455, 14718166, 15607978, 21812398, 22407294 and 2 more]; H3C7 (IntAct/CORUM) [PMID 12786946, 14681455, 14718166, 15607978, 21812398, 22407294 and 2 more]; H3C8 (IntAct/CORUM) [PMID 12786946, 14681455, 14718166, 15607978, 21812398, 22407294 and 2 more]; HAT1 (CORUM) [PMID 14718166].
H4C6 is in a complex with HES1 (CORUM) [PMID 15607978]; HIRA (CORUM) [PMID 14718166]; HJURP (CORUM) [PMID 21478274, 27499292]; HNRNPR (CORUM) [PMID 16522924]; HSPA5 (CORUM) [PMID 16522924]; IPO4 (CORUM) [PMID 14718166, 22407294]; KAT2B (CORUM) [PMID 15607978]; MCM2 (CORUM) [PMID 26186914]; NASP (CORUM) [PMID 14718166]; NONO (CORUM) [PMID 15607978]; NPM1 (CORUM) [PMID 16522924]; PABPC1 (CORUM) [PMID 16522924]; PARP1 (CORUM) [PMID 15607978]; POLR2A (CORUM) [PMID 15607978]; PTCD3 (CORUM) [PMID 16522924]; RBBP4 (CORUM) [PMID 14718166]; RSF1 (CORUM) [PMID 27499292]; SRC (CORUM) [PMID 15607978]; SRSF1 (CORUM) [PMID 26186914]; SSB (CORUM) [PMID 16522924]; SSRP1 (CORUM) [PMID 16522924, 27499292]; SUPT16H (CORUM) [PMID 16522924, 27499292]; YBX3 (CORUM) [PMID 16522924].